Organism: Homo sapiens
Source: Rat Genome Database disease ontology annotations
Evidence codes: IEP expression pattern; ISO sequence orthology

Genes annotated directly (12):
- AGT (angiotensinogen): treatment, ISO PMID:22089474
- AGTR1 (angiotensin II receptor type 1): treatment, ISO PMID:22089474
- CFL1 (cofilin 1): ISO PMID:26450610
- COL1A1 (collagen type I alpha 1 chain): ISO PMID:17977875
- HP (haptoglobin): treatment, ISO PMID:24029866
- MMP2 (matrix metallopeptidase 2): ameliorates, ISO PMID:37643020
- NPPB (natriuretic peptide B): ISO PMID:26063669
- POSTN (periostin): disease progression, ISO PMID:22403621
- PPARA (peroxisome proliferator activated receptor alpha): ISO PMID:20671072
- RAG1 (recombination activating 1): ISO PMID:23364523 | ameliorates, ISO PMID:23364523
- SHC1 (SHC adaptor protein 1): ISO PMID:27270176
- SIRT6 (sirtuin 6): IEP PMID:30894089

Further genes annotated to more specific terms (1):
- CALCA (calcitonin related polypeptide alpha)

Disease: Hypertensive Nephropathy
Identifier: DOID:9003234
Synonyms: HNP1
Parent terms: is a renal hypertension; is a nephritis
Child terms with annotated genes: Progressive Renal Failure with Hypertension (1)
